microRNA set: negative regulation of planar cell polarity pathway involved in ventricular septum morphogenesis (GO:2000149)
Species: Mus musculus
Database: miEAA, GO Annotations indirect mature

microRNAs (3):
mmu-miR-19a-3p, mmu-miR-183-5p, mmu-miR-30e-5p
